Compound: BX-912
Species: Homo sapiens
Database: Probes & Drugs

Targets (16):
- AURKA (aurora kinase A): biochemical pActivity 7.86
- CDK2 (cyclin dependent kinase 2): inhibitor; biochemical pActivity 6.19
- CHEK1 (checkpoint kinase 1): inhibitor; biochemical pActivity 6.08
- GSK3B (glycogen synthase kinase 3 beta): inhibitor; biochemical pActivity 5.13
- KDR (kinase insert domain receptor): inhibitor; biochemical pActivity 6.39
- MARK3 (microtubule affinity regulating kinase 3): cellular pActivity 5.48
- MARK4 (microtubule affinity regulating kinase 4): cellular pActivity 6.47
- PDPK1 (3-phosphoinositide dependent protein kinase 1): inhibitor; biochemical pActivity 7.59
- PRKACA (protein kinase cAMP-activated catalytic subunit alpha): inhibitor; biochemical pActivity 6.96
- PRKACB (protein kinase cAMP-activated catalytic subunit beta): inhibitor; biochemical pActivity 6.96
- PRKACG (protein kinase cAMP-activated catalytic subunit gamma): inhibitor; biochemical pActivity 6.96
- PRKAR1A (protein kinase cAMP-dependent type I regulatory subunit alpha): inhibitor; biochemical pActivity 6.96
- PRKAR1B (protein kinase cAMP-dependent type I regulatory subunit beta): inhibitor; biochemical pActivity 6.96
- PRKAR2A (protein kinase cAMP-dependent type II regulatory subunit alpha): inhibitor; biochemical pActivity 6.96
- PRKAR2B (protein kinase cAMP-dependent type II regulatory subunit beta): inhibitor; biochemical pActivity 6.96
- TBK1 (TANK binding kinase 1): cellular pActivity 5.63
